Gene set: camp-dependent protein kinase activity
Species: Homo sapiens
Database: Harmonizome dataset GO Molecular Function Annotations 2015
Description: Catalysis of the reaction: ATP + a protein = ADP + a phosphoprotein. This reaction requires the presence of cAMP. (Gene Ontology, GO_0004691)
Link: http://amigo.geneontology.org/amigo/term/GO:0004691
Set type: molecular function

Genes (7):
AKAP13, PRKAA1, PRKACA, PRKACB, PRKACG, PRKAG1, PRKX
